# peptidyl-tyrosine autophosphorylation

Organism: Homo sapiens
Source: miEAA, miRPathDB GO Biological process mature

microRNAs (16):
hsa-miR-1-5p, hsa-miR-125b-5p, hsa-miR-133a-3p, hsa-miR-133b, hsa-miR-140-5p, hsa-miR-145-5p, hsa-miR-199a-3p, hsa-miR-199a-5p, hsa-miR-200b-3p, hsa-miR-200c-3p, hsa-miR-203a-3p, hsa-miR-206, hsa-miR-27a-5p, hsa-miR-296-5p, hsa-miR-6740-5p, hsa-miR-7-1-3p
